microRNA set: CGGUGCU
Species: Homo sapiens
Database: miEAA, miRBase Seed family mature

microRNAs (1):
- hsa-miR-1250-5p
